Transcription factor: ZNF202 (zinc finger protein 202)
Species: Homo sapiens
Database: ChEA3, Enrichr query co-occurrence library
Content: the 300 genes that most often appear with the factor in gene lists submitted for enrichment analysis

Co-occurring genes (297):
EGR1, POLR1B, BHLHE40, HOOK2, NCOA3, MYC, PPRC1, JUN, AURKB, LRIG1, TWNK, POLR1G, CHEK2, FOS, PXDN, GADD45B, TRAF3, DDIT4, NLE1, URB2, PRNP, PKN1, TFAP4, RRS1, GDF15,
MELTF, CDC25A, DDR2, CDKN1A, PMAIP1, PUS1, FEM1C, SERPINB8, THBS1, HOOK1, FANCA, NOP2, JUNB, WDR4, VEGFA, DHX15, CHAC1, POPDC1, USP36, SRSF7, DNPEP, DUSP12, COLEC11, SLC7A1, POLR2D,
DLEC1, SLC7A5, DDX21, DUSP6, PFAS, CHEK1, ZBTB24, GEMIN4, DUSP5, CCN2, GPATCH4, IFRD1, BCL6, RRP15, ID1, ATF3, ID3, WDR43, PDPK1, MCM3, MAT2A, AEN, KLF10, FRAT2, COA7,
HHAT, CHD6, CDCA7, KLF4, AMD1, CELSR1, BCL11A, IRF1, ZFP36L2, CCN1, PUS7, ADM, DPYSL2, TNFRSF21, TGIF1, LRP8, PLPPR3, MARS2, NOP56, SOX4, ETS2, CENPE, TSEN2, LONP1, VSIG2,
DPH2, FOSL1, TXNIP, SGK1, EGR2, CCND2, IRS2, ILF3, RRP1B, NOL6, UTP14A, PLK2, CCDC86, SLC39A10, BEND3, CCND1, NOP16, IER3, PSAT1, PIGU, SEPHS1, TNFAIP3, POLR3G, SRCAP, TFRC,
PPARGC1B, NOLC1, EPRS1, AURKA, UTP20, GEMIN5, KLF6, HECA, HSPA8, RND3, BUB1, WDR3, TRMT61A, BUB1B, RAD54L, RCC2, LRRC8D, MYB, NUFIP1, MAFF, ISG20, PTP4A3, FZD9, TSC22D3, UPP1,
RRM2, GTPBP4, TRIB1, HMGA1, RRP12, CCNJ, E2F5, SLC16A1, MKI67, LDLR, MYBBP1A, NFKBIA, ZNF551, SERPINE1, CDC7, PRIM1, E2F3, ZNF195, BTG2, SGK3, ABCB1, AKAP1, TRIB3, SOCS2, SMAD7,
ZNF281, E2F2, UBIAD1, HSPH1, ASNS, ETS1, PHLDA1, CDC6, OSER1, NOC3L, UTP25, PPP1R15A, WEE1, TRMT1, SLC1A4, PGF, SLC3A2, ITM2C, DTL, NUP35, TEAD4, GNPDA1, GATD3, PPP1R10, TAF5,
CCNA2, MRTO4, COASY, MCM7, SMAD3, PMEPA1, NFIB, NFE2L3, RELB, DCTPP1, TCF7L1, CCNB1IP1, HHEX, HELLS, CENPF, SLC20A1, UBE2C, ECT2, NOCT, LYAR, MLF2, HMOX1, SLC38A1, LTV1, EEF1E1,
CABLES1, CD44, ENTR1, PRMT6, BMAL2, GPT2, DNA2, DDIT3, BIRC5, BYSL, TCF7L2, ZNF121, ASPM, PHGDH, CISD2, CTPS1, SESN2, CXCL10, E2F8, PCDHB16, FADS1, ZNF232, TFAM, MFSD2A, BCL2,
NIBAN1, IER5, DDX31, CEBPB, CDK6, KCTD15, DDX10, MTHFD1L, METTL1, B3GNT2, AGO2, BAMBI, LCOR, NABP1, TGIF2, CDC20, ACOD1, DHX37, BIRC3, SIRT1, PUM3, EPHA4, FJX1, DHCR24, DHX8,
BMAL1, MCM5, PANX1, DHX33, RPP40, NR3C1, RPF2, SLC19A2, FHL2, PFKFB3, SINHCAF, MRPS12, NAMPT, CD83, JARID2, CXCR4, EXO1, SLC25A19, EIF4EBP1, RHOB, HOMER1, EDN1
